Organism: Homo sapiens
Source: miEAA, NPInter mature

microRNAs (1):
hsa-miR-155-3p

microRNA set: SERGEF
